# response to chlorate

Organism: Rattus norvegicus
Source: Gene Ontology annotations
Aspect: biological process
Evidence codes: IEP expression pattern; ISO sequence orthology

Any process that results in a change in state or activity of a cell or an organism (in terms of movement, secretion, enzyme production, gene expression, etc.) as a result of a chlorate stimulus.

Genes annotated directly (3):
- Pdx1 (pancreatic and duodenal homeobox 1): involved in, IEP PMID:17221210
- Pcsk1 (proprotein convertase subtilisin/kexin type 1): involved in, IEP PMID:17221210
- Ptch1 (patched 1): acts upstream of or within, ISO

Identifier: GO:0010157
Parent terms: is a response to oxygen-containing compound
